# days

Organism: Homo sapiens
Source: Harmonizome dataset GeneRIF Biological Term Annotations
Set type: biological term
Association: gene-biological term associations from literature-supported statements describing functions of genes
Measurement: association by literature curation

Genes (194):
ABCB1, ABCC1, ACAN, ADIPOQ, AGT, ALPL, AMH, APLN, APOB, AREG, ATP5PF, BGLAP, BMP2, C3, C5, CACNA1C, CALCA, CASP3, CCL2, CCL5, CCN2, CD207, CD209, CD4, CD40LG,
CD46, CD9, CDH2, CDKN1A, CEACAM5, CFTR, CGB3, CKB, CKM, COL18A1, COL1A1, COL2A1, COL3A1, COMP, COMT, CP, CPT2, CREB1, CRP, CSF2, CSF3, CTSB, CTSS, CXCL10, CXCL16,
CXCL5, CXCL8, CXCL9, CYP11A1, CYP17A1, CYP2C19, CYP3A5, DCN, DKK1, DLL4, DPYD, DRD4, DTNA, EDN1, EGFR, ELN, EPO, ESR1, ESR2, F3, FAM20A, FAS, FBXO32, FCGR1A, FGF18,
FGF23, FOSL1, FOXP3, GFAP, GHRH, GJA1, GPA33, GRIN1, GRIN2A, GRIN2D, GUCY1B1, H2AX, HAMP, HBG1, HLA-G, HMGB1, HMOX1, HNF1B, HOMER1, HOMER2, HSPA1A, IFIH1, IFNG, IGF1, IL10,
IL13, IL18, IL1B, IL21, IL2RA, IL3, IL4, IL5, IL6, KCNK3, KCNQ1, KDR, KLK11, KLK13, KLK3, LBP, LCN2, LEPR, LMNA, LRPAP1, MAPT, MIR141, MIR21, MMP2, MMP3,
MMP8, MMP9, NEFL, NEUROG1, NEUROG2, NOS2, NPFFR1, NPPA, NPPB, NPPC, OGT, OTX2, PAX6, PDGFRB, PDP1, PELI1, PF4, PGR, PLA2G15, PMP22, PNPLA3, PPARG, PRNP, PROM1, PROZ,
PTH, PTPN6, PTPRC, RAB6A, RETN, RUNX2, S100A12, S100B, SAA1, SERPINA1, SERPINE1, SFTPB, SH2D1A, SLAMF1, SLC2A4, SLC39A1, SLC6A4, SMN1, SOCS3, SOD1, SOST, SP7, SRY, TAL1, TFPI,
TGFA, TGFB3, TIMP1, TIMP2, TNF, TNFRSF4, TNFRSF9, TNFSF10, TNNI3, TNNT2, TPP2, TRIM63, TSLP, TSPY1, VEGFA, WT1, XDH, XIAP, XYLT1
